iModulon: CsqR
Organism: Escherichia coli K-12
Source: iModulonDB, PRECISE 278
Method: independent component analysis of RNA-seq profiles; genes with weights of opposite sign move in opposite directions
Regulator: CsqR
Function: Sulfoquinovose catabolism
Category: Miscellaneous Metabolism

Genes (10):
- yihT (6-deoxy-6-sulfofructose-1-phosphate aldolase): weight +0.296
- yihU (3-sulfolactaldehyde reductase): weight +0.287
- yihQ (sulfoquinovosidase): weight +0.277
- yihS (sulfoquinovose isomerase): weight +0.271
- yihR (putative sulfoquinovose mutarotase YihR): weight +0.265
- yihP (putative 2,3-dihydroxypropane-1-sulfonate export protein): weight +0.254
- ompL (putative outer membrane porin L): weight +0.244
- yihV (6-deoxy-6-sulfofructose kinase): weight +0.226
- yihO (putative sulfoquinovose transporter): weight +0.210
- csqR (DNA-binding transcriptional dual regulator CsqR): weight +0.108
